Relations of Homo sapiens CRTC2 in MSigDB transcription factor motif sets, through Pathway Commons

CRTC2 has its expression controlled by CBFA2T2; CBFA2T3; EGR1; EGR2; EGR3; EGR4; ELK1; ETS2; ETV4; FOXF2; FOXO1; FOXO4; GTF2A1; GTF2A2; HNF1A; MAZ; MYB; NF1; RUNX1; SRY; STAT6.